Organism: Homo sapiens
Source: miEAA, MNDR precursor

microRNAs (529):
hsa-mir-518e, hsa-mir-513a-1, hsa-mir-34b, hsa-mir-23a, hsa-mir-1228, hsa-mir-378f, hsa-mir-624, hsa-mir-502, hsa-mir-320b-1, hsa-mir-371a, hsa-mir-133b, hsa-mir-362, hsa-mir-34a, hsa-mir-942, hsa-mir-758, hsa-mir-3148, hsa-mir-527, hsa-mir-297, hsa-mir-505, hsa-mir-324, hsa-mir-135b, hsa-mir-584, hsa-mir-494, hsa-mir-1302-3, hsa-mir-376a-2,
hsa-mir-647, hsa-let-7a-2, hsa-mir-520b, hsa-mir-302f, hsa-mir-363, hsa-mir-188, hsa-let-7g, hsa-mir-1224, hsa-mir-212, hsa-mir-503, hsa-mir-663b, hsa-mir-648, hsa-mir-518b, hsa-mir-663a, hsa-mir-211, hsa-mir-451a, hsa-mir-514a-1, hsa-mir-335, hsa-mir-552, hsa-mir-3151, hsa-mir-124-3, hsa-mir-630, hsa-mir-184, hsa-mir-522, hsa-mir-30c-2,
hsa-mir-16-1, hsa-mir-320c-2, hsa-mir-660, hsa-mir-450b, hsa-mir-128-1, hsa-mir-518a-2, hsa-mir-101-2, hsa-mir-548d-2, hsa-mir-302b, hsa-mir-1229, hsa-mir-182, hsa-let-7i, hsa-mir-100, hsa-mir-320a, hsa-mir-1207, hsa-mir-3179-2, hsa-mir-488, hsa-mir-766, hsa-mir-139, hsa-mir-30b, hsa-mir-7-3, hsa-mir-525, hsa-mir-1-2, hsa-mir-10a, hsa-mir-519a-1,
hsa-mir-19b-1, hsa-mir-214, hsa-mir-194-2, hsa-mir-507, hsa-mir-202, hsa-mir-1260a, hsa-mir-1179, hsa-mir-199b, hsa-mir-548a-1, hsa-mir-32, hsa-mir-30c-1, hsa-mir-29b-1, hsa-mir-922, hsa-mir-610, hsa-mir-27b, hsa-mir-299, hsa-mir-124-2, hsa-mir-125b-1, hsa-mir-487a, hsa-let-7f-1, hsa-mir-369, hsa-mir-181d, hsa-mir-149, hsa-mir-20b, hsa-mir-1266,
hsa-mir-539, hsa-mir-449a, hsa-mir-567, hsa-mir-152, hsa-mir-550b-1, hsa-mir-3130-1, hsa-mir-331, hsa-mir-125b-2, hsa-mir-338, hsa-mir-512-2, hsa-mir-379, hsa-mir-18a, hsa-mir-199a-1, hsa-mir-200c, hsa-mir-1302-2, hsa-mir-3186, hsa-mir-583, hsa-mir-711, hsa-mir-218-2, hsa-mir-193b, hsa-mir-873, hsa-mir-340, hsa-let-7f-2, hsa-mir-490, hsa-mir-422a,
hsa-mir-544a, hsa-mir-520d, hsa-mir-1303, hsa-mir-181b-2, hsa-mir-515-2, hsa-mir-198, hsa-mir-151a, hsa-mir-376b, hsa-mir-1285-1, hsa-mir-194-1, hsa-mir-504, hsa-mir-1827, hsa-mir-376a-1, hsa-mir-650, hsa-mir-296, hsa-mir-210, hsa-mir-548c, hsa-mir-1202, hsa-mir-603, hsa-mir-1293, hsa-mir-526a-2, hsa-mir-106a, hsa-mir-378g, hsa-mir-1246, hsa-mir-452,
hsa-mir-1299, hsa-mir-632, hsa-mir-3179-1, hsa-mir-320c-1, hsa-mir-1183, hsa-mir-516a-1, hsa-mir-569, hsa-mir-224, hsa-mir-378d-2, hsa-mir-127, hsa-mir-140, hsa-mir-944, hsa-mir-196a-1, hsa-mir-592, hsa-mir-195, hsa-mir-524, hsa-mir-622, hsa-mir-26b, hsa-mir-451b, hsa-mir-448, hsa-mir-617, hsa-mir-378i, hsa-let-7a-1, hsa-mir-30a, hsa-mir-526b,
hsa-mir-326, hsa-mir-95, hsa-mir-744, hsa-mir-519d, hsa-mir-17, hsa-mir-1469, hsa-mir-33b, hsa-mir-377, hsa-mir-129-2, hsa-mir-501, hsa-mir-523, hsa-mir-92a-1, hsa-mir-302a, hsa-mir-642a, hsa-mir-2861, hsa-mir-638, hsa-mir-374a, hsa-mir-575, hsa-mir-3940, hsa-mir-129-1, hsa-let-7e, hsa-mir-141, hsa-mir-874, hsa-mir-520h, hsa-mir-133a-2,
hsa-mir-345, hsa-mir-181c, hsa-mir-520e, hsa-mir-382, hsa-mir-548a-2, hsa-mir-191, hsa-mir-346, hsa-mir-519a-2, hsa-mir-192, hsa-mir-29b-2, hsa-mir-135a-1, hsa-mir-628, hsa-mir-375, hsa-mir-1915, hsa-mir-153-1, hsa-mir-7-2, hsa-mir-518f, hsa-mir-223, hsa-mir-320d-2, hsa-mir-614, hsa-mir-216a, hsa-mir-551a, hsa-mir-221, hsa-mir-646, hsa-mir-216b,
hsa-mir-302e, hsa-mir-1302-1, hsa-mir-495, hsa-mir-548a-3, hsa-mir-1305, hsa-mir-31, hsa-mir-378c, hsa-mir-34c, hsa-mir-1258, hsa-mir-640, hsa-mir-941-1, hsa-mir-329-2, hsa-mir-500a, hsa-mir-330, hsa-mir-143, hsa-mir-513b, hsa-mir-190b, hsa-mir-21, hsa-mir-1-1, hsa-mir-1233-1, hsa-mir-103a-2, hsa-mir-146b, hsa-mir-608, hsa-mir-483, hsa-mir-92b,
hsa-mir-550a-3, hsa-mir-615, hsa-mir-601, hsa-mir-564, hsa-mir-103b-2, hsa-mir-7-1, hsa-mir-425, hsa-mir-373, hsa-mir-378b, hsa-mir-1233-2, hsa-mir-941-4, hsa-mir-449c, hsa-mir-323b, hsa-mir-374b, hsa-mir-602, hsa-mir-1249, hsa-mir-433, hsa-mir-365b, hsa-mir-450a-1, hsa-mir-302d, hsa-mir-409, hsa-mir-10b, hsa-mir-550a-1, hsa-mir-449b, hsa-mir-105-1,
hsa-mir-383, hsa-mir-499a, hsa-mir-206, hsa-mir-516b-1, hsa-mir-361, hsa-mir-208b, hsa-mir-325, hsa-mir-526a-1, hsa-mir-30d, hsa-mir-616, hsa-mir-493, hsa-mir-18b, hsa-mir-633, hsa-mir-190a, hsa-mir-411, hsa-mir-130a, hsa-mir-33a, hsa-mir-492, hsa-mir-498, hsa-mir-431, hsa-mir-765, hsa-mir-217, hsa-mir-342, hsa-mir-4257, hsa-mir-147a,
hsa-mir-27a, hsa-mir-218-1, hsa-mir-636, hsa-mir-323a, hsa-mir-497, hsa-mir-147b, hsa-mir-181a-2, hsa-mir-429, hsa-mir-658, hsa-mir-1273c, hsa-mir-629, hsa-mir-9-1, hsa-mir-515-1, hsa-mir-500b, hsa-mir-24-1, hsa-mir-107, hsa-mir-148b, hsa-mir-3179-3, hsa-mir-593, hsa-mir-519c, hsa-mir-22, hsa-mir-298, hsa-mir-142, hsa-mir-410, hsa-mir-570,
hsa-mir-208a, hsa-mir-122, hsa-mir-30e, hsa-mir-542, hsa-mir-193a, hsa-mir-99b, hsa-mir-98, hsa-mir-3130-2, hsa-mir-106b, hsa-mir-20a, hsa-mir-432, hsa-mir-423, hsa-mir-1275, hsa-let-7d, hsa-mir-513a-2, hsa-mir-598, hsa-mir-92a-2, hsa-mir-16-2, hsa-mir-144, hsa-mir-571, hsa-mir-146a, hsa-mir-557, hsa-mir-671, hsa-mir-370, hsa-mir-367,
hsa-mir-941-3, hsa-mir-424, hsa-mir-365a, hsa-mir-510, hsa-mir-491, hsa-mir-621, hsa-mir-544b, hsa-mir-933, hsa-mir-454, hsa-mir-550a-2, hsa-mir-96, hsa-mir-25, hsa-mir-103b-1, hsa-mir-378e, hsa-mir-520g, hsa-mir-124-1, hsa-mir-517c, hsa-mir-128-2, hsa-mir-3163, hsa-mir-518c, hsa-mir-222, hsa-mir-301b, hsa-mir-499b, hsa-mir-215, hsa-let-7b,
hsa-mir-205, hsa-mir-19a, hsa-mir-1286, hsa-mir-1227, hsa-mir-329-1, hsa-mir-9-3, hsa-mir-136, hsa-mir-514a-3, hsa-mir-657, hsa-mir-625, hsa-mir-3196, hsa-mir-509-2, hsa-mir-455, hsa-mir-320e, hsa-mir-99a, hsa-mir-26a-1, hsa-mir-103a-1, hsa-mir-154, hsa-mir-145, hsa-mir-518a-1, hsa-mir-138-2, hsa-mir-93, hsa-mir-2355, hsa-mir-200a, hsa-mir-181b-1,
hsa-mir-485, hsa-mir-509-3, hsa-mir-548b, hsa-mir-19b-2, hsa-mir-24-2, hsa-mir-26a-2, hsa-mir-767, hsa-mir-197, hsa-mir-1322, hsa-mir-339, hsa-mir-372, hsa-mir-301a, hsa-mir-561, hsa-mir-548d-1, hsa-mir-1271, hsa-mir-4306, hsa-mir-655, hsa-mir-708, hsa-mir-1301, hsa-mir-1909, hsa-mir-153-2, hsa-mir-183, hsa-mir-378h, hsa-mir-1245a, hsa-mir-29c,
hsa-mir-938, hsa-mir-9-2, hsa-mir-1302-4, hsa-mir-133a-1, hsa-mir-760, hsa-mir-15a, hsa-mir-196a-2, hsa-mir-300, hsa-mir-204, hsa-mir-378a, hsa-mir-668, hsa-mir-550b-2, hsa-mir-105-2, hsa-mir-181a-1, hsa-mir-508, hsa-mir-302c, hsa-mir-652, hsa-mir-132, hsa-mir-337, hsa-mir-605, hsa-mir-320b-2, hsa-mir-125a, hsa-mir-599, hsa-mir-489, hsa-mir-512-1,
hsa-mir-520a, hsa-mir-151b, hsa-mir-135a-2, hsa-mir-150, hsa-mir-519b, hsa-mir-381, hsa-mir-718, hsa-mir-532, hsa-mir-28, hsa-mir-148a, hsa-mir-1245b, hsa-mir-637, hsa-mir-572, hsa-mir-320d-1, hsa-mir-595, hsa-mir-642b, hsa-mir-487b, hsa-mir-155, hsa-mir-596, hsa-mir-675, hsa-mir-661, hsa-mir-23b, hsa-mir-520c, hsa-mir-1231, hsa-mir-450a-2,
hsa-mir-1302-5, hsa-mir-885, hsa-mir-484, hsa-mir-1471, hsa-mir-384, hsa-mir-519e, hsa-mir-590, hsa-mir-29a, hsa-mir-574, hsa-mir-513c, hsa-mir-2110, hsa-mir-1297, hsa-mir-328, hsa-mir-1296, hsa-mir-521-2, hsa-mir-199a-2, hsa-mir-186, hsa-mir-509-1, hsa-mir-126, hsa-mir-516b-2, hsa-mir-1285-2, hsa-let-7c, hsa-mir-1256, hsa-mir-1290, hsa-mir-517a,
hsa-mir-134, hsa-mir-612, hsa-mir-521-1, hsa-mir-421, hsa-mir-520f, hsa-mir-137, hsa-mir-138-1, hsa-mir-101-1, hsa-mir-187, hsa-mir-1302-7, hsa-mir-1234, hsa-mir-506, hsa-mir-196b, hsa-let-7a-3, hsa-mir-577, hsa-mir-1323, hsa-mir-516a-2, hsa-mir-1302-8, hsa-mir-185, hsa-mir-130b, hsa-mir-1181, hsa-mir-378d-1, hsa-mir-1302-6, hsa-mir-376c, hsa-mir-514a-2,
hsa-mir-591, hsa-mir-200b, hsa-mir-659, hsa-mir-15b

microRNA set: Spinal cord disease
